Organism: Homo sapiens
Source: Harmonizome dataset DrugBank Drug Targets
Set type: drug
Association: protein-drug associations by manual literature curation
Measurement: association by literature curation

Genes (32):
CYP2A6, CYP2B6, CYP2C8, FAAH, CYP2C19, CYP1A1, UGT1A9, GABRG3, GABRE, GABRA5, CYP2C18, UGT1A1, UGT1A8, GABRG1, GABRQ, SCN4A, GABRA6, GABRA2, GABRG2, UGT1A6, GABRB2, GABRA1, SCN2A, CYP2E1, GABRP,
CYP1B1, GABRA3, GABRA4, ALB, GABRD, GABRB3, GABRB1

Gene set: Propofol
A phenol resulting from the formal substitution of the hydrogen at the 2 position of 1,3-diisopropylbenzene by a hydroxy group. (Chemical Entities of Biological Interest Ontology, CHEBI_44915)
Link: http://www.drugbank.ca/drugs/DB00818
